RRP1 (Saccharomyces cerevisiae): relations recorded in curated interaction databases

RRP1 interacts with ACE2 (IntAct/BioGRID) [PMID 16554755]; ART5 (IntAct/BioGRID) [PMID 16554755]; CCT4 (IntAct/BioGRID) [PMID 16554755, 19536198]; CIR1 (IntAct/BioGRID) [PMID 16554755]; HAS1 (IntAct/BioGRID) [PMID 15100437, 16429126]; LSG1 (IntAct) [PMID 16429126]; MAK16 (BioGRID) [PMID 15100437]; MDN1 (IntAct) [PMID 16429126]; MRT4 (IntAct) [PMID 16429126]; NIP7 (IntAct/BioGRID) [PMID 15100437, 16429126]; NMD3 (IntAct) [PMID 16429126]; NOC4 (BioGRID) [PMID 29361028]; NOP16 (BioGRID) [PMID 15100437]; NOP2 (IntAct/BioGRID) [PMID 11805826, 11805837, 15100437, 16429126]; NSA2 (IntAct/BioGRID) [PMID 15100437, 16429126]; ORC1 (BioGRID) [PMID 20595233]; RFC5 (IntAct/BioGRID) [PMID 16554755]; RPF1 (IntAct/BioGRID) [PMID 15100437, 16429126]; RPF2 (IntAct/BioGRID) [PMID 11805826, 15100437, 16429126, 21926967, 23788678]; RPL13A (IntAct) [PMID 16429126]; RPL18A (IntAct) [PMID 16429126]; RPL23A (IntAct) [PMID 16429126]; RPL27A (IntAct/BioGRID) [PMID 15100437, 16429126]; RPL28 (IntAct/BioGRID) [PMID 15100437, 16429126]; RPL3 (IntAct/BioGRID) [PMID 11158312, 11728313, 15100437, 16429126].
RRP1 interacts with RPL30 (IntAct/BioGRID) [PMID 15100437, 16429126]; RPL32 (BioGRID) [PMID 15100437]; RPL35A (IntAct) [PMID 16429126]; RPL36A (IntAct) [PMID 16429126]; RPL38 (IntAct) [PMID 16429126]; RPL5 (IntAct/BioGRID) [PMID 15100437, 16429126]; RPL7A (IntAct) [PMID 16429126]; RPS3 (BioGRID) [PMID 15100437]; RRP12 (IntAct) [PMID 16429126]; RRP15 (BioGRID) [PMID 15769876]; SSA2 (IntAct) [PMID 19536198]; TOM1 (BioGRID) [PMID 27552055]; TOP1 (IntAct) [PMID 16429126]; URB1 (BioGRID) [PMID 15226434]; UTP20 (IntAct) [PMID 16429126].